PSMG2
Homo sapiens, Enrichr library BioPlex 2017

Set type: proteins that physically interact with the named protein or belong to its complex
Resource: http://bioplex.hms.harvard.edu/

Genes (24):
- A1CF (APOBEC1 complementation factor)
- CA10 (carbonic anhydrase 10 (inactive))
- FBXO7 (F-box protein 7)
- FOXR2 (forkhead box R2)
- LINGO1 (leucine rich repeat and Ig domain containing 1)
- NRIP3 (nuclear receptor interacting protein 3)
- PHAF1 (phagophore assembly factor 1)
- POMP (proteasome maturation protein)
- PSMA1 (proteasome 20S subunit alpha 1)
- PSMB1 (proteasome 20S subunit beta 1)
- PSMB2 (proteasome 20S subunit beta 2)
- PSMB3 (proteasome 20S subunit beta 3)
- PSMB4 (proteasome 20S subunit beta 4)
- PSMB7 (proteasome 20S subunit beta 7)
- PSMB9 (proteasome 20S subunit beta 9)
- PSME1 (proteasome activator subunit 1)
- PSMF1 (proteasome inhibitor subunit 1)
- PSMG1 (proteasome assembly chaperone 1)
- PSMG3 (proteasome assembly chaperone 3)
- PSMG4 (proteasome assembly chaperone 4)
- SOST (sclerostin)
- SPATA8 (spermatogenesis associated 8)
- WDR83 (WD repeat domain 83)
- XAGE3 (X antigen family member 3)
